Gene group: MicroRNA MIR103/107 family
Species: Homo sapiens
Database: HGNC gene groups
Description: The miR-103 microRNA precursor (homologous to miR-107), is a short non-coding RNA gene involved in gene regulation. miR-103 and miR-107 have now been predicted or experimentally confirmed in human.microRNAs are transcribed as ~70 nucleotide precursors and subsequently processed by the Dicer enzyme to give a ~22 nucleotide product. In this case the mature sequence comes from the 5' arm of the precursor. The mature products are thought to have regulatory roles through complementarity to mRNA.mir-103 and mir-107 were noted as being upregulated in obese mice and were subsequently found to have a key role in insulin sensitivity. This led to a suggestion that these microRNAs represent potential targets for the treatment of type 2 diabetes.mir-103 has also been linked with chronic pain and intestinal cell proliferation.Recently, miR-103-3p was shown to target the 5' untranslated region (5' UTR) of GPRC5A's mRNA in pancreatic cancer. This is one of only a handful of known instances where a miRNA targets the 5' UTR of a mRNA. References: PMID:21654750, PMID:28402214.
Identifier: HGNC group 1754
Parent terms: subgroup of MicroRNAs (MIR)

Members (5):
MIR107, MIR103B1, MIR103A2, MIR103A1, MIR103B2
